Organism: Homo sapiens
Source: Harmonizome dataset PFOCR Pathway Figure Associations 2023
Set type: pathway

Genes (15):
- ACVR2B (activin A receptor type 2B)
- BAMBI (BMP and activin membrane bound inhibitor)
- EGF (epidermal growth factor)
- FOXG1 (forkhead box G1)
- FOXH1 (forkhead box H1)
- JUN (Jun proto-oncogene, AP-1 transcription factor subunit)
- JUNB (JunB proto-oncogene, AP-1 transcription factor subunit)
- NFKB1 (nuclear factor kappa B subunit 1)
- NODAL (nodal growth differentiation factor)
- SMAD1 (SMAD family member 1)
- SMAD2 (SMAD family member 2)
- SMAD4 (SMAD family member 4)
- SMAD6 (SMAD family member 6)
- SOX17 (SRY-box transcription factor 17)
- UBE2D1 (ubiquitin conjugating enzyme E2 D1)

Gene list: PMC2390552__F6
Analysis of Nodal signaling processes in ERK1MO and ERK2MO gene expression profiles (Pathway Figure Optical Character Recognition, )
Study: PMC2390552
Link: https://pfocr.wikipathways.org/figures/PMC2390552__F6.html
